# Erythroblastic island macrophage, Undefined

Organism: Mus musculus
Source: CellMarker 2.0
Tissue: Undefined
Condition: normal

Marker genes (4):
- Adgre1 (adhesion G protein-coupled receptor E1): reported as F4/80; experiment (PMID 33031383)
- Siglec1 (sialic acid binding Ig-like lectin 1, sialoadhesin): experiment (PMID 33031383)
- Vcam1 (vascular cell adhesion molecule 1): experiment (PMID 33031383)
- Epor (erythropoietin receptor): experiment (PMID 33031383)

Papers: Network analysis of transcriptomic diversity amongst resident tissue macrophages and dendritic cells in the mouse mononuclear phagocyte system. PLoS biology 2020 (PMID 33031383)
